regulation of amyloid precursor protein biosynthetic process
Rattus norvegicus, Gene Ontology annotations

Any process that modulates the frequency, rate or extent of the chemical reactions and pathways resulting in the formation of amyloid precursor protein (APP), the precursor of amyloid-beta.

Identifier: GO:0042984
Synonyms: regulation of amyloid precursor protein anabolism; regulation of amyloid precursor protein biosynthesis; regulation of amyloid precursor protein formation; regulation of amyloid precursor protein synthesis; regulation of APP biosynthesis; regulation of APP biosynthetic process
Parent terms: is a regulation of glycoprotein biosynthetic process
Regulates: regulates amyloid precursor protein biosynthetic process
Child terms with annotated genes: negative regulation of amyloid precursor protein biosynthetic process (18); positive regulation of amyloid precursor protein biosynthetic process (5)
Aspect: biological process
Evidence codes: IBA biological aspect of ancestor; IEA electronic annotation

Genes annotated directly (3):
- Necab1 (N-terminal EF-hand calcium binding protein 1): involved in, IBA
- Necab2 (N-terminal EF-hand calcium binding protein 2): involved in, IBA
- Necab3 (N-terminal EF-hand calcium binding protein 3): involved in, IEA

Further genes annotated to more specific terms (23):
Adam10, Itm2c, Mir153, Abca2, Bace2, Gdpd5, Mir298, Mir17, Reck, Mir106a, Mir455, Mir20a, Soat1, Mir144, Itm2b, Aatf, Ncstn, Ago2, Pawr, Mir31, Mir101a, Abca7, Mir323
